PHB
Homo sapiens, Harmonizome dataset MSigDB Cancer Gene Co-expression Modules

prohibitin. This gene is evolutionarily conserved, and its product is proposed to play a role in human cellular senescence and tumor suppression. Antiproliferative activity is reported to be localized to the 3' UTR, which is proposed to function as a trans-acting regulatory RNA. Several pseudogenes of this gene have been identified. Alternative splicing results in multiple transcript variants. [provided by RefSeq, Jul 2013] (NCBI Entrez Gene Database, 5245)

Link: http://www.broadinstitute.org/gsea/msigdb/cards/MORF_PHB
Set type: co-expressed gene
Association: gene-gene associations by co-expression of genes across collections of microarray samples
Measurement: gene expression by microarray or RNA-seq

Genes (123):
ALDH4A1, POLR2A, XPO6, MTX1, PWP1, WHR1, MEA1, PCBP3, KAT2A, NDST1, ESYT1, DDX11, PCGF1, NUP188, GNL2, DDX18, PRKCSH, ZBED1, SRRT, ADAM15, TP53BP1, IFRD2, MPST, ENTREP3, CNPPD1,
COPS6, EBP, SCARB1, CSNK1D, B4GALT3, CPSF4, AFG3L2, TFAP4, SPRN, WDR62, DNAJC7, PABPN1, SLC12A4, PFDN1, PSMD2, RPRD2, PSMD3, CAD, SFSWAP, TIMM17A, ELK1, CDC25C, FDXR, NFYB, DDB1,
PSD4, METAP1, CIB1, SH2B1, BRD3, GFUS, MGAT1, TOMM34, DYRK2, PSMB6, SLC25A11, EML3, PHB1, PPP1R11, RBBP8, BMS1, CHD3, PRKAG1, OTUB1, NAP1L4, TUBGCP2, LSM12, IKBKG, HACL2, VARS1,
IDH3A, PCGF2, GPAA1, TERF2IP, BAHD1, MRPL28, GRK6, AATF, HNRNPL, ZNF271P, AGPAT1, RABGGTA, PAX8, WDR18, NELFB, TEX261, PRPF8, TMEM94, CSTF3, PKMYT1, DAXX, PARN, MCRS1, USP5, TCOF1,
MFN2, HMG20B, NUDT3, MLEC, TPR, CNP, EIF6, DRG2, ZPR1, ILF2, PLIN3, ERAL1, DRG1, NFRKB, FANCG, ARIH2, CS, NUP62, BPHL, CCT4, RPA2, DNAJC8, IGSF9B
